Organism: Mus musculus
Source: Alliance of Genome Resources curated wild-type expression (part 2 of 2)
Aspect: anatomical structure

Genes expressed here, continued:
- Tln2: (TS14, immunohistochemistry) PMID:23266827; (TS28, immunohistochemistry) PMID:23266827
- Ciz1 (CDKN1A interacting zinc finger protein 1): (TS28, immunohistochemistry) PMID:22366453
- Xirp1: (TS28, RNA in situ) PMID:17855775; (TS21, RNA in situ) PMID:17855775; 2 more
- Pdpn (podoplanin): (TS19, immunohistochemistry) PMID:17441204; (TS21, immunohistochemistry) PMID:17441204
- Gas1: (TS21, immunohistochemistry) PMID:11356029; (TS22, RNA in situ) PMID:11356029; 1 more
- Efnb2: (TS15, knock-in reporter) PMID:11880349
- Tmsb10: (TS20, RNA in situ) PMID:8925915
- Atf7ip: (TS22, RNA in situ) PMID:10777215; (TS24, RNA in situ) PMID:10777215
- Kcnk3: (TS15, immunohistochemistry) PMID:16145663; (TS13, immunohistochemistry) PMID:16145663
- Meis1: (TS20, immunohistochemistry) PMID:39691060; (TS25, immunohistochemistry) PMID:39691060; 1 more
- Postn: (TS24, immunohistochemistry) PMID:18313657; (TS25, RNA in situ) PMID:11335131; 1 more
- Dnm3os: (TS23, knock-in reporter) PMID:18985749
- Map7: (TS26, RNA in situ) PMID:9745708
- Adgre1: (TS20, immunohistochemistry) PMID:39882075
- Trim55: (TS13, immunohistochemistry) PMID:21185285; (TS17, immunohistochemistry) PMID:21185285; 1 more
- Hipk3: (TS15, RNA in situ) PMID:16537918
- T: (TS13, immunohistochemistry) PMID:16545989; (TS12, immunohistochemistry) PMID:16545989
- Ryr1 (ryanodine receptor 1, skeletal muscle): (TS28, western) PMID:11860456
- Nfya: (TS27, immunohistochemistry) PMID:37972593; (TS28, immunohistochemistry) PMID:37972593
- Akap13: (TS28, immunohistochemistry) PMID:20139090; (TS16, immunohistochemistry) PMID:20139090; 1 more
- Grb14: (TS22, immunohistochemistry) PMID:39343875
- Rock1: (TS13, RNA in situ) PMID:11532918
- Hectd1: (TS28, knock-in reporter) PMID:31301385; (TS21, knock-in reporter) PMID:31301385
- Rrad: (TS23, RNA in situ) PMID:16221735
- Htr2a: (TS16, immunohistochemistry) PMID:10978843; (TS17, immunohistochemistry) PMID:10978843; 1 more
- Sorcs2: (TS24, RNA in situ) PMID:11165493
- Tagln2: (TS26, RNA in situ) PMID:12049783
- Nrp1: (TS20, immunohistochemistry) PMID:10409677
- Lipg: (TS17, RNA in situ) PMID:15576837
- Wnt11: (TS22, RNA in situ) PMID:21041481; (TS15, RNA in situ) PMID:7547479
- Ckb: (TS23, RNA in situ) PMID:1668275
- Pcna: (TS17, immunohistochemistry) PMID:9806916; (TS21, immunohistochemistry) PMID:17822691
- Crabp1 (cellular retinoic acid binding protein I): (TS23, immunohistochemistry) PMID:21409183; (TS25, immunohistochemistry) PMID:21409183
- Sod1: (TS21, immunohistochemistry) PMID:18716442; (TS23, immunohistochemistry) PMID:18716442; 4 more
- Erp44: (TS28, immunohistochemistry) PMID:25332179
- Matn1: (TS16, immunohistochemistry) PMID:11102754
- Ncam1: (TS13, immunohistochemistry) PMID:8176756
- Celf1: (TS22, immunohistochemistry) PMID:23468433
- Ywhae: (TS19, RNA in situ) PMID:7750640
- Sertad1: (TS17, RNA in situ) PMID:24211589
- Dag1: (TS21, RNA in situ) PMID:7790379; (TS20, RNA in situ) PMID:8589441; 2 more
- Gja5: (TS28, RT-PCR) PMID:27166947; (TS19, RNA in situ) PMID:25050930
- Col1a1: (TS25, RNA in situ) PMID:18816857
- Dok4: (TS13, RNA in situ) PMID:17462595
- Cmya5: (TS28, immunohistochemistry) PMID:16407236
- Aopep: (TS28, knock-in reporter) PMID:17803194
- Tnnt2: (TS15, immunohistochemistry) PMID:33822475; (TS15, immunohistochemistry) PMID:37492967; 48 more
- Pkp2: (TS28, immunohistochemistry) PMID:20093627
- Flna: (TS28, western) PMID:28827800
- Flnc: (TS20, RNA in situ) PMID:15910244; (TS28, immunohistochemistry) PMID:28827800; 3 more
- F3: (TS28, immunohistochemistry) PMID:16409465; (TS15, immunohistochemistry) PMID:16409465; 5 more
- Cacna1c: (TS15, immunohistochemistry) PMID:15108317; (TS24, immunohistochemistry) PMID:15108317; 4 more
- Myocd: (TS21, RNA in situ) PMID:12397177
- Tead1: (TS15, immunohistochemistry) PMID:19004856; (TS17, RNA in situ) PMID:8702974; 3 more
- Cep164: (TS28, knock-in reporter) PMID:31990917
- Ccnd2: (TS12, RNA in situ) PMID:9603423; (TS15, immunohistochemistry) PMID:24474767
- Gata6: (TS24, RNA in situ) PMID:24939938; (TS23, immunohistochemistry) PMID:14516673; 4 more
- Flrt3: (TS13, knock-in reporter) PMID:18448090
- Atf4: (TS14, RNA in situ) PMID:11025215; (TS15, immunohistochemistry) PMID:35237793
- Tagln: (TS15, RNA in situ) PMID:12093914; (TS28, immunohistochemistry) PMID:22138150
- Hs6st2: (TS16, RNA in situ) PMID:15499561; (TS18, RNA in situ) PMID:15499561
- Igf2: (TS26, northern) PMID:8398118
- Pip5k1c: (TS17, knock-in reporter) PMID:17609388; (TS22, immunohistochemistry) PMID:38275211; 1 more
- Lgals9 (lectin, galactose binding, soluble 9): (TS28, immunohistochemistry) PMID:9153289; (TS28, RNA in situ) PMID:9153289
- Zfp106: (TS24, RNA in situ) PMID:15656981
- Sh3bgr: (TS28, RNA in situ) PMID:10640719; (TS20, RNA in situ) PMID:10640719; 2 more
- Sox9: (TS19, immunohistochemistry) PMID:12883905; (TS20, immunohistochemistry) PMID:12883905
- Gad2: (TS20, RNA in situ) PMID:10931484
- Speg (SPEG complex locus): (TS26, western) PMID:19118250
- Atp2a1: (TS28, RT-PCR) PMID:27166947
- Irx4: (TS23, RNA in situ) PMID:23314057
- Flt1: (TS24, immunohistochemistry) PMID:41015105
- Slc17a5: (TS28, immunohistochemistry) PMID:16023578; (TS24, immunohistochemistry) PMID:16023578; 3 more
- Mov10l1: (TS17, immunohistochemistry) PMID:11397016; (TS21, RNA in situ) PMID:11397016
- Col15a1: (TS28, immunohistochemistry) PMID:11827796; (TS22, immunohistochemistry) PMID:11827796
- Hic2: (TS23, knock-in reporter) PMID:24748541
- Adcy4: (TS22, RNA in situ) PMID:16615126
- Mif: (TS15, RNA in situ) PMID:10473131; (TS24, immunohistochemistry) PMID:10473131; 6 more
- Pcbp2: (TS12, RNA in situ) PMID:12951055; (TS28, RT-PCR) PMID:12951055; 1 more
- Acta1: (TS13, immunohistochemistry) PMID:18400219; (TS28, RT-PCR) PMID:27166947
- Tgfbi: (TS25, RNA in situ) PMID:10913330
- Flt4: (TS15, immunohistochemistry) PMID:19938109
- Pecam1: (TS23, immunohistochemistry) PMID:20619341
- Adamts5 (ADAM metallopeptidase with thrombospondin type 1 motif 5): (TS22, immunohistochemistry) PMID:19250981; (TS21, immunohistochemistry) PMID:21749862
- Foxc2: (TS19, immunohistochemistry) PMID:38580085; (TS17, immunohistochemistry) PMID:38580085
- Fhod3: (TS21, immunohistochemistry) PMID:23052206; (TS15, immunohistochemistry) PMID:23052206; 1 more
- Tgfbr2: (TS20, RNA in situ) PMID:9879710; (TS15, RNA in situ) PMID:9879710
- Mycn: (TS21, knock-in reporter) PMID:24397388; (TS19, RNA in situ) PMID:8404543; 4 more
- Lbh: (TS14, RNA in situ) PMID:11336496; (TS17, RNA in situ) PMID:11336496; 1 more
- Ryr3: (TS28, western) PMID:11860456
- Pitx2: (TS27, immunohistochemistry) PMID:25896281; (TS23, immunohistochemistry) PMID:25896281; 5 more
- Synm: (TS28, immunohistochemistry) PMID:15265691
- Jph2: (TS15, immunohistochemistry) PMID:10949023; (TS28, immunohistochemistry) PMID:10949023
- Col8a2: (TS23, immunohistochemistry) PMID:1847345; (TS20, immunohistochemistry) PMID:1847345; 1 more
- Itln1: (TS28, immunohistochemistry) PMID:15222482
- Txnl1: (TS28, RNA in situ) PMID:16438969
- Tgfb1: (TS19, immunohistochemistry) PMID:9724050; (TS15, immunohistochemistry) PMID:7485998
- Vwa2: (TS22, immunohistochemistry) PMID:14506275
- Lrrc10: (TS15, RNA in situ) PMID:23751912; (TS28, immunohistochemistry) PMID:15830381; 2 more
- Kdr: (TS24, immunohistochemistry) PMID:41015105
- Grhl3 (grainyhead like transcription factor 3): (TS23, RNA in situ) PMID:16831572
- Erbb2: (TS23, immunohistochemistry) PMID:21402699
- Myom1: (TS15, immunohistochemistry) PMID:14657235; (TS13, immunohistochemistry) PMID:24500875; 4 more
- Ctf1: (TS15, immunohistochemistry) PMID:8625793; (TS13, immunohistochemistry) PMID:8625793
- Dcn: (TS22, immunohistochemistry) PMID:24272803
- Sema5a: (TS28, knock-in reporter)
- Nos3: (TS27, RNA in situ) PMID:15142832
- Ep300: (TS15, immunohistochemistry) PMID:19272189; (TS27, immunohistochemistry) PMID:19272189; 1 more
- Inhba: (TS18, RNA in situ) PMID:9707328; (TS17, RNA in situ) PMID:9707328
- Trib2: (TS22, knock-in reporter) PMID:18593568
- Dact1: (TS20, knock-in reporter) PMID:24681206
- Ncoa4: (TS28, immunohistochemistry) PMID:20354146
- Pgap2: (TS24, knock-in reporter) PMID:31232685
- Fgf7: (TS17, RNA in situ) PMID:8186145
- Gpr85: (TS18, RNA in situ) PMID:15018813; (TS17, RNA in situ) PMID:15018813
- Mef2b: (TS19, RNA in situ) PMID:8668199; (TS15, RNA in situ) PMID:8668199
- Lin28a: (TS25, immunohistochemistry) PMID:14643679; (TS23, immunohistochemistry) PMID:14643679; 2 more
- Fn1 (fibronectin 1): (TS15, RNA in situ) PMID:12663486; (TS15, immunohistochemistry) PMID:12021259; 2 more
- Pknox2: (TS17, immunohistochemistry) PMID:12412021
- Epor: (TS20, immunohistochemistry) PMID:11807041
- Smad2: (TS15, RNA in situ) PMID:9566949; (TS25, RNA in situ) PMID:9566949; 8 more
- Aff1: (TS17, RNA in situ) PMID:9365243
- Ccn5: (TS20, immunohistochemistry) PMID:18481203; (TS22, immunohistochemistry) PMID:18481203; 1 more
- Rara: (TS21, RNA in situ) PMID:10842077
- Abcf1 (ATP-binding cassette, sub-family F member 1): (TS28, knock-in reporter) PMID:28542262
- Nkx2-6: (TS13, RNA in situ) PMID:9621431
- Fgfbp1: (TS22, immunohistochemistry) PMID:11819092; (TS20, immunohistochemistry) PMID:11819092
- Spred2: (TS21, knock-in reporter) PMID:20882678; (TS20, knock-in reporter) PMID:20882678; 2 more
- Tjp1: (TS28, immunohistochemistry) PMID:20093627
- Prkd3: (TS21, immunohistochemistry) PMID:18439271; (TS19, immunohistochemistry) PMID:18439271
- Kit: (TS28, knock-in reporter) PMID:24805242
- Plxna1 (plexin A1): (TS17, RNA in situ) PMID:14977921
- Rgs2: (TS28, knock-in reporter)
- Pth1r: (TS19, RNA in situ) PMID:12586782
- Sirt1: (TS26, immunohistochemistry) PMID:21054562; (TS22, immunohistochemistry) PMID:21054562; 4 more
- Ltbp3: (TS24, RNA in situ) PMID:7730318; (TS14, RNA in situ) PMID:7730318; 1 more
- Slk: (TS28, knock-in reporter) PMID:24868594
- Cacnb2: (TS15, immunohistochemistry) PMID:15108317; (TS20, immunohistochemistry) PMID:15108317
- Smoc2: (TS22, immunohistochemistry) PMID:18582461
- Smad9 (SMAD family member 9): (TS24, immunohistochemistry) PMID:15376321; (TS21, immunohistochemistry) PMID:25300579; 3 more
- Gaa: (TS28, RNA in situ) PMID:10233847
- Prss50: (TS27, immunohistochemistry) PMID:29842883; (TS26, immunohistochemistry) PMID:29842883
- Tnnt1: (TS28, RT-PCR) PMID:27166947; (TS21, immunohistochemistry) PMID:23052206; 1 more
- Tnxb: (TS19, RNA in situ) PMID:12823230; (TS20, RNA in situ) PMID:12823230
- Myh9 (myosin, heavy polypeptide 9, non-muscle): (TS14, immunohistochemistry) PMID:9842715; (TS12, immunohistochemistry) PMID:9842715; 1 more
- Tgfbr1: (TS20, RNA in situ) PMID:9879710; (TS15, RNA in situ) PMID:9879710
- Isl1: (TS15, RNA in situ) PMID:16709898; (TS15, knock-in reporter) PMID:15703750; 2 more
- Slc8a1: (TS15, immunohistochemistry) PMID:11458386; (TS15, immunohistochemistry) PMID:12767889; 4 more
- Glis1: (TS28, immunohistochemistry) PMID:31112420
- Ctnna1: (TS21, immunohistochemistry) PMID:8821035; (TS28, immunohistochemistry) PMID:8821035; 2 more
- Hand2: (TS15, RNA in situ) PMID:20882677; (TS17, RNA in situ) PMID:20882677; 1 more
- Hmox2: (TS20, immunohistochemistry) PMID:37480265; (TS26, immunohistochemistry) PMID:37480265
- Acta2: (TS21, RNA in situ) PMID:8614465; (TS19, immunohistochemistry) PMID:39389973; 25 more
- Cdh2: (TS20, immunohistochemistry) PMID:9240562; (TS27, immunohistochemistry) PMID:28827800; 9 more
- Sct: (TS22, RNA in situ) PMID:15661652; (TS24, immunohistochemistry) PMID:15661652; 6 more
- Cavin4: (TS28, immunohistochemistry) PMID:18332105
- Vegfb: (TS20, immunohistochemistry) PMID:10340753; (TS23, immunohistochemistry) PMID:10340753; 2 more
- Mkln1: (TS15, immunohistochemistry) PMID:21586270; (TS17, immunohistochemistry) PMID:21586270
- Fhl2: (TS22, RNA in situ) PMID:10906474
- Ostf1: (TS28, knock-in reporter) PMID:28936620
- Dsp: (TS28, western) PMID:28827800; (TS28, immunohistochemistry) PMID:28827800
- Myh10 (myosin, heavy polypeptide 10, non-muscle): (TS13, immunohistochemistry) PMID:9842715; (TS14, immunohistochemistry) PMID:9842715; 1 more
- Limk1 (LIM domain kinase 1): (TS12, RNA in situ) PMID:8541208; (TS17, immunohistochemistry) PMID:21167960; 4 more
- Myf5: (TS20, knock-in reporter) PMID:19712265
- Lmcd1: (TS15, immunohistochemistry) PMID:16199866; (TS20, immunohistochemistry) PMID:16199866
- Ctnnb1: (TS15, immunohistochemistry) PMID:8821035; (TS28, immunohistochemistry) PMID:8821035; 3 more
- Myh1: (TS28, RT-PCR) PMID:12547197
- Slc25a4: (TS28, knock-in reporter) PMID:9207786
- Itgax: (TS19, immunohistochemistry) PMID:20069263; (TS21, immunohistochemistry) PMID:20069263
- Pcm1: (TS28, immunohistochemistry) PMID:30642836
- Des: (TS17, immunohistochemistry) PMID:15721864; (TS17, RNA in situ) PMID:15053987; 13 more
- Zfp62: (TS28, RNA in situ) PMID:8808410
- Znhit1: (TS19, immunohistochemistry) PMID:33913477; (TS17, immunohistochemistry) PMID:33913477
- Itgam: (TS20, immunohistochemistry) PMID:22753134; (TS19, immunohistochemistry) PMID:20069263; 1 more
- Islr: (TS28, RNA in situ) PMID:10512678
- Meis2: (TS25, immunohistochemistry) PMID:39691060; (TS20, immunohistochemistry) PMID:39691060; 2 more
- Ednra (endothelin receptor type A): (TS15, RNA in situ) PMID:25050930; (TS17, RNA in situ) PMID:25050930
- Hmox1: (TS20, immunohistochemistry) PMID:37480265; (TS26, immunohistochemistry) PMID:37480265
- Htr2c: (TS16, immunohistochemistry) PMID:10978843; (TS19, immunohistochemistry) PMID:10978843; 2 more
- Bmi1: (TS28, RT-PCR) PMID:19020777
- Gal: (TS13, RNA in situ) PMID:18773496
- Ccn2: (TS24, immunohistochemistry) PMID:18481203; (TS20, immunohistochemistry) PMID:18481203; 3 more
- Dmd: (TS23, RNA in situ) PMID:8589441; (TS28, RNA in situ) PMID:1429837; 7 more
- Vcan: (TS15, immunohistochemistry) PMID:16691565; (TS16, RNA in situ) PMID:9734475; 3 more
- Mir1b: (TS22, RNA in situ) PMID:21643937; (TS28, RNA in situ) PMID:21643937
- Itgb2: (TS19, immunohistochemistry) PMID:20069263; (TS17, immunohistochemistry) PMID:20069263; 1 more
- Klf4: (TS28, immunohistochemistry) PMID:20439457
- Grb10: (TS22, RNA in situ) PMID:12829789; (TS22, immunohistochemistry) PMID:12829789
- Itgal: (TS19, immunohistochemistry) PMID:20069263; (TS21, immunohistochemistry) PMID:20069263
- Spp1: (TS27, immunohistochemistry) PMID:22046352
- Macf1: (TS22, RNA in situ) PMID:10601340
- Bicc1: (TS24, immunohistochemistry) PMID:24594709; (TS15, immunohistochemistry) PMID:24594709
- Rbfox1: (TS28, immunohistochemistry) PMID:11471052
- Rarb (retinoic acid receptor, beta): (TS21, RNA in situ) PMID:10842077
- Tnnc1: (TS16, RNA in situ) PMID:8045339
- Cd44: (TS12, immunohistochemistry) PMID:7507029; (TS15, immunohistochemistry) PMID:7507029
- Prrx2: (TS13, RNA in situ) PMID:7577675; (TS20, RNA in situ) PMID:7577675; 1 more
- Popdc2: (TS13, knock-in reporter) PMID:18189275; (TS28, knock-in reporter) PMID:18189275; 3 more
- Arnt: (TS15, RNA in situ) PMID:9545558; (TS21, RNA in situ) PMID:12502753; 4 more
- Flcn: (TS28, knock-in reporter) PMID:19843504
- Rnf20: (TS19, immunohistochemistry) PMID:38038666
- Crabp2: (TS23, immunohistochemistry) PMID:21409183; (TS25, immunohistochemistry) PMID:21409183
- Phpt1: (TS22, immunohistochemistry) PMID:19396692; (TS28, immunohistochemistry) PMID:19396692
- Nf1: (TS16, immunohistochemistry) PMID:8314000
- Malat1: (TS28, RNA in situ) PMID:22718948
- Myh7b: (TS17, RNA in situ) PMID:22422726; (TS28, western) PMID:22422726
- Neb (nebulin): (TS28, RT-PCR) PMID:27166947
- Rock2 (Rho-associated coiled-coil containing protein kinase 2): (TS15, immunohistochemistry) PMID:12508221; (TS17, immunohistochemistry) PMID:12508221; 1 more
- Pdgfra: (TS22, RNA in situ) PMID:7502236
- Ephb3: (TS14, RNA in situ) PMID:7893599; (TS13, RNA in situ) PMID:7893599
- Myo18b: (TS28, RT-PCR) PMID:12547197
- Utrn: (TS23, RNA in situ) PMID:8589441; (TS20, RNA in situ) PMID:8589441
- Tbx3: (TS22, immunohistochemistry) PMID:24623077; (TS20, immunohistochemistry) PMID:24623077; 3 more
- Pkd1: (TS15, RNA in situ) PMID:10781953; (TS26, knock-in reporter) PMID:11593033; 3 more
- Gtf2ird1: (TS13, immunohistochemistry) PMID:12971990
- Ash2l: (TS28, immunohistochemistry) PMID:33869215
- Myh6: (TS21, immunohistochemistry) PMID:12629673; (TS20, knock-in reporter) PMID:34542814; 3 more
- Emilin2 (elastin microfibril interfacer 2): (TS20, RNA in situ) PMID:14996434; (TS21, RNA in situ) PMID:14996434; 1 more
- Itga6: (TS17, immunohistochemistry) PMID:7583004; (TS13, RNA in situ) PMID:8573717
- Casp3: (TS20, immunohistochemistry) PMID:41601313; (TS25, immunohistochemistry) PMID:24623077; 1 more
- Emilin1: (TS17, RNA in situ) PMID:12475644; (TS15, RNA in situ) PMID:12475644
- Plpp3: (TS21, knock-in reporter) PMID:19123136
- Tnnt3: (TS28, RT-PCR) PMID:27166947
- Wnt8a: (TS19, RNA in situ) PMID:10640709; (TS20, RNA in situ) PMID:10640709; 1 more

Further genes annotated to more specific terms (156):
Abhd2, Adamts15, Agrn, Ahnak, Aimp1, Angpt1, Arf6, Arid3b, Armh4, Asb2, Atp1a1, Atp1a3, Bmp5, Brwd1, Ca2, Carmn, Cdhr1, Chst11, Col13a1, Col14a1, Col1a2, Col4a1, Col5a1, Corin, Coro1b,
Cracd, Cst3, Cthrc1, Cybb, Ddc, Dkk3, Dok5, E2f4, Echs1, Eng, Esrra, Etv1, Etv4, Etv5, Fabp4, Fgf12, Fgf13, Fgf9, Fzd2, Gask1b, Gata5, Gpnmb, Grk2, Gsn, H2ax,
Hand1, Hcn4, Hey1, Hmgn2, Hsp90b1, Hspa5, Igfbp5, Igsf8, Insr, Ippk, Irf2bp2, Irx1, Irx2, Irx3, Irx5, Ism1, Itga7, Jag1, Kazn, Kcna5, Kcnd2, Kcnd3, Kcne1, Kcne2, Kcnip2,
Klf13, Kmt5b, Lama1, Lbx1, Lgr4, Lmo7, Ltbp1, Mb, Mcm3, Mcm4, Mef2c, Meox2, Mest, Mga, Mib1, Mir128-1, Mir128-2, Mrtfb, Msx2, Mt1, Mtus1, Mtus2, Mylpf, Nat1, Nat2,
Nedd9, Nox4, Npr1, Nr2f2, Ntn1, Ntrk3, Oscp1, Osr1, Pbx1, Pcgf1, Pde11a, Pdha1, Pdha2, Pdlim1, Pdlim7, Per1, Pkm, Plxna2, Prox1, Ptn, Rapgef5, Rbp7, Rcan1, Rnf4, Rxra,
S100a4, Scn5a, Scpep1, Sdcbp, Sema3a, Sema6d, Sf3b4, Shc4, Shroom3, Slc10a7, Slit2, Slit3, Sln, Srsf10, Stc1, Sulf2, Tacc1, Tbx1, Tbx2, Tead2, Tfap2d, Tia1, Timp4, Tll1, Tnc,
Uaca, Vasn, Vsnl1, Wnt2, Wscd1, Yaf2

Structure: cardiac muscle tissue
Identifier: EMAPA:32688
Parent terms: is a striated muscle tissue; part of heart
Child terms with annotated genes: primitive heart tube cardiac muscle (12); common atrial chamber cardiac muscle (53); primitive ventricle cardiac muscle (121); atrium cardiac muscle (166); ventricle cardiac muscle (231); outflow tract cardiac muscle (34); bulbus cordis cardiac muscle (9); trabecular myocardium (31); compact myocardium (24); atrioventricular canal cardiac muscle (23); myocardium layer (53)
